Organism: Homo sapiens
Source: Harmonizome dataset GO Biological Process Annotations 2025
Set type: biological process
Association: gene-biological process associations from curated gene annotations
Measurement: association by literature curation

Genes (46):
SMAD3, AKT1, IL1B, ASL, CX3CR1, DDAH1, HBB, RNASE1, NOS1AP, TLR4, APOE, TLR6, ATP2B4, EDN1, P2RX4, TNF, ASS1, INSR, IFNG, CD36, NOSIP, PTGIS, NFATC3, CLU, PTGS2,
OPRM1, KHSRP, NAT8, HSP90AB1, DDAH2, GCHFR, AGXT2, CD47, CAV1, ESR1, SIRPA, CLEC7A, HSP90AA1, JAK2, PRKD2, APP, KLF2, ZC3H12A, PIK3CB, KLF4, ROCK2

Set: regulation of nitric oxide biosynthetic process
Any process that modulates the frequency, rate or extent of the chemical reactions and pathways resulting in the formation of nitric oxide. (Gene Ontology, GO_0045428)
Link: http://amigo.geneontology.org/amigo/term/GO:0045428
